GO term: cytoskeletal motor regulator activity
Species: Mus musculus
Database: Gene Ontology annotations
Description: Binds to and modulates the activity of a motor protein.
Identifier: GO:0140659
Parent terms: is a molecular function regulator activity
Child terms with annotated genes: cytoskeletal motor inhibitor activity (1)
Aspect: molecular function
Evidence codes: ISO sequence orthology

Genes annotated directly (1):
- Clxn (calaxin): enables, ISO

Further genes annotated to more specific terms (1):
Dbn1
